Carnitine-Acylcarnitine Translocase Deficiency
Homo sapiens, PathWhiz, Enrichment Map gene sets

Identifier: PW000493

Genes (10):
ABCD2, ABCD1, PEX14, ACSL1, CPT2, SLC25A20, CROT, PEX11G, CRAT, PEX13
